# Snijders Blok-Campeau syndrome

Organism: Homo sapiens
Source: Alliance of Genome Resources disease annotations
Evidence codes: IAGP association of genotype and phenotype

An autosomal dominant intellectual developmental disorder characterized by global developmental delay with delayed speech acquisition, impaired intellectual development of variable severity, and hypotonia that has material basis in heterozygous mutation in the CHD3 gene on chromosome 17p13.

Associated genes (1):
- CHD3 (chromodomain helicase DNA binding protein 3): implicated, IAGP

Identifier: DOID:0070668
Synonyms: CHD3-RELATED CONDITION; CHD3-RELATED DISORDER; IDDMSF; INTELLECTUAL DEVELOPMENTAL DISORDER WITH MACROCEPHALY, SPEECH DELAY, AND DYSMORPHIC FACIES; SNIBCPS
Parent terms: is a autosomal dominant intellectual developmental disorder; is a Facies; is a Macrocephaly; is a Language Development Disorders
